# phosphatidylethanolamine binding

Organism: Dictyostelium discoideum
Source: Gene Ontology annotations
Aspect: molecular function
Evidence codes: IBA biological aspect of ancestor

Binding to a phosphatidylethanolamine, a class of glycerophospholipids in which a phosphatidyl group is esterified to the hydroxyl group of ethanolamine.

Genes annotated directly (2):
- atg8 (autophagy protein 8): enables, IBA
- DDB_G0290491 (MAP1-LC3 domain-containing protein): enables, IBA

Identifier: GO:0008429
Parent terms: is a phospholipid binding
